Organism: Homo sapiens
Source: miEAA, miRPathDB GO Biological process mature

microRNAs (9):
hsa-miR-10b-5p, hsa-miR-4667-5p, hsa-miR-27a-3p, hsa-miR-138-5p, hsa-miR-8089, hsa-miR-516a-3p, hsa-miR-488-5p, hsa-miR-4700-5p, hsa-miR-206

microRNA set: prostate gland epithelium morphogenesis
